abnormal epigenetic regulation of gene expression
Mus musculus (genes given as human orthologs), Harmonizome dataset MPO Gene-Phenotype Associations

any anomaly in the process that modulates the frequency, rate or extent of gene expression, in which the process is mitotically or meiotically heritable, or is stably self-propagated in the cytoplasm of a resting cell, and does not entail a change in DNA sequence (Mammalian Phenotype Ontology, MP_0012167)

Link: http://www.informatics.jax.org/searches/Phat.cgi?id=MP:0012167
Set type: phenotype
Association: gene-phenotype associations from phenotyping studies of knockout mice
Measurement: association by various assays depending on phenotype

Genes (61):
- PLD6 (phospholipase D family member 6)
- H19 (H19 imprinted maternally expressed transcript)
- NDN (necdin, MAGE family member)
- RASGRF1 (Ras protein specific guanine nucleotide releasing factor 1)
- IGF2R (insulin like growth factor 2 receptor)
- ASCL2 (achaete-scute family bHLH transcription factor 2)
- SMCHD1 (structural maintenance of chromosomes flexible hinge domain containing 1)
- CDKN1C (cyclin dependent kinase inhibitor 1C)
- MECP2 (methyl-CpG binding protein 2)
- HELLS (helicase, lymphoid specific)
- GCM2 (GCM transcription factor 2)
- MOV10L1 (Mov10 like RNA helicase 1)
- ZFP42 (ZFP42 zinc finger protein)
- XIST (X inactive specific transcript)
- MIS18A (MIS18 kinetochore protein A)
- SP3 (Sp3 transcription factor)
- TDG (thymine DNA glycosylase)
- MEG3 (maternally expressed 3)
- UBE3A (ubiquitin protein ligase E3A)
- MEST (mesoderm specific transcript)
- PIWIL2 (piwi like RNA-mediated gene silencing 2)
- PEG10 (paternally expressed 10)
- DPPA3 (developmental pluripotency associated 3)
- SETD1A (SET domain containing 1A, histone lysine methyltransferase)
- SNRPN (small nuclear ribonucleoprotein polypeptide N)
- GNAS (GNAS complex locus)
- UHRF1 (ubiquitin like with PHD and ring finger domains 1)
- ASIP (agouti signaling protein)
- DLK1 (delta like non-canonical Notch ligand 1)
- G6PD (glucose-6-phosphate dehydrogenase)
- IGF2 (insulin like growth factor 2)
- SGCE (sarcoglycan epsilon)
- MBD4 (methyl-CpG binding domain 4, DNA glycosylase)
- DIO3 (iodothyronine deiodinase 3)
- GRB10 (growth factor receptor bound protein 10)
- ZFP57 (ZFP57 zinc finger protein)
- PEG3 (paternally expressed 3)
- TDRKH (tudor and KH domain containing)
- PHLDA2 (pleckstrin homology like domain family A member 2)
- CHD7 (chromodomain helicase DNA binding protein 7)
- ASZ1 (ankyrin repeat, SAM and basic leucine zipper domain containing 1)
- MAGEL2 (MAGE family member L2)
- DNMT3B (DNA methyltransferase 3 beta)
- CITED1 (Cbp/p300 interacting transactivator with ED-rich tail 1)
- AIRN (antisense of IGF2R non-protein coding RNA)
- PLAC1 (placenta associated 1)
- DNMT1 (DNA methyltransferase 1)
- PLAGL1 (PLAG1 like zinc finger 1)
- CUL4B (cullin 4B)
- RNF4 (ring finger protein 4)
- KCNQ1OT1 (KCNQ1 opposite strand/antisense transcript 1)
- EHMT2 (euchromatic histone lysine methyltransferase 2)
- TSIX (TSIX transcript, XIST antisense RNA)
- MDGA2 (MAM domain containing glycosylphosphatidylinositol anchor 2)
- KMT2B (lysine methyltransferase 2B)
- MAEL (maelstrom spermatogenic transposon silencer)
- AXIN1 (axin 1)
- EPM2A (EPM2A glucan phosphatase, laforin)
- ZBTB16 (zinc finger and BTB domain containing 16)
- RLIM (ring finger protein, LIM domain interacting)
- TDRD9 (tudor domain containing 9)
